Organism: Escherichia coli K-12 MG1655
Source: iModulonDB, dataset precise815
Method: independent component analysis of an RNA expression compendium
Expression variance explained: 0.37%

Member genes:
- srlA (b2702): sorbitol-specific PTS enzyme IIC2 component [Carbohydrate transport and metabolism]
- srlE (b2703): sorbitol-specific PTS enzyme IIBC1 component [Carbohydrate transport and metabolism]
- srlB (b2704): sorbitol-specific PTS enzyme IIA component [Carbohydrate transport and metabolism]
- srlD (b2705): sorbitol-6-phosphate 2-dehydrogenase [Lipid transport and metabolism]
- gutM (b2706): DNA-binding transcriptional activator GutM [Transcription]
- srlR (b2707): DNA-binding transcriptional repressor SrlR [Transcription]

iModulon: GutM+SrlR iModulon
Regulator: GutM and SrlR
Category: Carbon Metabolism
Overlap with the known regulon: precision 100%, recall 86%
